Organism: Drosophila melanogaster
Source: Alliance of Genome Resources disease annotations
Evidence codes: IEA electronic annotation

Associated genes (1):
- Hr96 (Hormone receptor-like in 96): implicated via orthology, IEA based on VDR (Hsa), Vdr (Rno)

Disease: vitamin D-dependent rickets type 2A
A vitamin D-dependent rickets that is characterized by abnormally high levels of calcitriol and that has material basis in mutation in the gene encoding the vitamin D receptor (VDR) on chromosome 12q.
Identifier: DOID:0080884
Synonyms: generalized resistance to 1,25-dihydroxyvitamin D; HVDRR; hypocalcemic vitamin D-resistant rickets; PDDR IIA; Pseudovitamin D-Deficiency, Type IIA; rickets-alopecia syndrome
Parent terms: is a autosomal recessive disease; is a vitamin D-dependent rickets
